Compound: ibuprofen
Species: Rattus norvegicus
Database: DrugCentral

Targets (4):
- Dhrs9 (dehydrogenase/reductase 9): pIC50 4; enzyme
- Fabp1 (fatty acid binding protein 1): pKi 4.32; unclassified
- Ptgs1 (prostaglandin-endoperoxide synthase 1): pIC50 5.7; enzyme
- Ptgs2 (prostaglandin-endoperoxide synthase 2): pIC50 5.7; enzyme
